Neurosecretory vesicle
Homo sapiens, Enrichr library Jensen COMPARTMENTS

Set type: proteins located in a subcellular compartment
Resource: http://compartments.jensenlab.org/

Genes (51):
SYNPR KIF1A CHGB GDI2 PNMT PIK3CD P2RY2 CGB8 THOP1 INSM2 KISS1 NPY STXBP1 LNPEP UNC13B PAM VAMP2 NPTX2 CGB7 PENK RNPEP DBH P2RY14 PTPRN2 AVP
A2ABN6 OXT SERPINB6 RPH3A POMC PDYN SLC18A1 CCK AGT SYT3 NSF MAP2 CGB3 TAC3 NPS CRH CHGA CYB561 TGOLN2 SLC17A9 SLC18A2 RAB3D CADPS SYP REST
SYT2
